# post-translational protein modification

Organism: Arabidopsis thaliana
Source: Gene Ontology annotations
Aspect: biological process
Further genes annotated only to more specific terms: 790
Evidence codes: IDA direct assay; IEA electronic annotation; IGI genetic interaction

The process of covalently altering one or more amino acids in a protein after the protein has been completely translated and released from the ribosome.

Genes annotated directly (6):
- AT3G13670 (Protein kinase family protein): involved in, IDA PMID:28790150
- AT5G18190 (Protein kinase family protein): involved in, IDA PMID:26100864; IGI with AT3G03940 PMID:26100864
- AUR1 (ataurora1): involved in, IDA PMID:15722465; IDA PMID:16028112; IEA
- AUR2 (ataurora2): involved in, IDA PMID:16028112; IEA
- AUR3 (ataurora3): involved in, IDA PMID:16028112; IDA PMID:21527018
- Haspin (Protein kinase superfamily protein): involved in, IDA PMID:21527018

Identifier: GO:0043687
Synonyms: post-translational amino acid modification; post-translational modification; posttranslational amino acid modification; posttranslational modification; posttranslational protein modification; PTM
Parent terms: is a protein modification process
Child terms with annotated genes: protein poly-ADP-ribosylation (3); protein modification by small protein conjugation or removal (787)
